Organism: Aspergillus nidulans FGSC A4
Source: Gene Ontology annotations
Aspect: biological process
Evidence codes: IBA biological aspect of ancestor; IEA electronic annotation

Genes annotated directly (2):
- AN10449: involved in, IBA; IEA
- dot1 (histone methyltransferase DOT1): involved in, IBA; IEA

Genes annotated directly: involved in, IEA (13):
ANIA_05992, yaf9, asf1, ANIA_10497, aof2, ANIA_02973, ANIA_00808, ANIA_09116, ANIA_04862, hat1, pob3, hdaA, adaB

Genes annotated directly: involved in, IBA (4):
- AN1226
- ANIA_01504 (acetyltransferase SAS4-like domain-containing protein)
- ANIA_06828 (putative GATA transcription factor (Ams2))
- ANIA_07303 (DDT domain protein)

GO term: subtelomeric heterochromatin formation
The compaction of chromatin into heterochromatin at the subtelomeric region.
Identifier: GO:0031509
Synonyms: chromatin silencing at telomere; heterochromatic silencing at telomere; subtelomeric heterochromatin assembly; subtelomeric silencing; telomere chromatin silencing; Telomere Position Effect
Parent terms: is a constitutive heterochromatin formation
